# sodium:potassium-exchanging ATPase complex (GO:0005890)

Organism: Rattus norvegicus
Source: miEAA, GO Annotations indirect mature

microRNAs (1):
- rno-miR-151-5p
